# ERF (ETS2 repressor factor)

Organism: Homo sapiens
Source: ChEA3 tissue library, ovary
Content: genes co-expressed with the factor in samples of this tissue

Co-expressed genes (300):
PRR12, NCOR2, HCFC1, RP11-1212A22.1, MGRN1, INTS1, GTPBP6, PKD1P1, MIB2, KIAA2013, TTYH3, CHERP, VEGFB, DNAAF5, AXIN1, GSE1, TCEA2, PTPN23, MAP1S, FAAP100, C1orf159, DGKQ, MNT, TMEM201, TSC2,
NKD2, CD276, DGKZ, RAB40C, POM121, RFX1, BRAT1, CLIP3, CTBP1, MED16, PRKD2, WDR24, PIGQ, ZNF446, WNK2, POLD1, CORO1B, AHDC1, RUSF1, INPP5E, BAZ2A, ATP13A1, ZBTB12BP, ZMIZ2, QTRT1,
LLGL1, DVL3, ARHGEF17, RAB11B, ZNF628, TBCD, SEPTIN5, PKD1P6, WFS1, PHRF1, CASKIN2, PEX10, ASPNAT, DENND4B, LRPAP1, ZNF598, BCL9L, KCNJ12, LRFN3, AKT1, PLXNA1, CTDSP1, RAI1, RPTOR, NELFB,
E4F1, PCNX3, B4GALNT4, SETD1A, BTBD2, EFEMP2, ARFRP1, NISCH, RHBDD3, VPS51, KLHL26, CICP14, WDR90, ULK1, WIZ, NCDN, WDR6, TMEM175, TMEM259, ZNF687, LRP3, SIX5, FOXO3B, FASN, ATN1,
ZNF316, GATD3, LDB1, CACNA2D2, BRD4, GLIS2, NAA60, BRF1, CHTF18, CHPF, DMPK, NOTCH1, ATP13A2, GLI4, FIZ1, GPR137, GAS1, TELO2, GAK, PDZD4, PFKL, SGSH, RNF44, FBXL19, ZBTB45P1,
FUS, SCARF2, RBM38, ESS2, UNKL, TMEM121, GOLGA2P7, ZNF444, RNH1, SHISA5, NOTCH3, VASN, PCGF2, RNASE10, LMTK1, PTOV1, KMT5C, ZDHHC8, TCF3, RBM33, MGAT3, ZNF512B, CLDN3, MAPK8IP3, LFNG,
ISYNA1, FBXL14, DLGAP3, ADGRL1, DMWD, IRF2BPL, CH507-9B2.5, GET4, ADGRA2, JMJD4, CACNA1B, LZTR1, TMEM39B, NEURL4, HSPBP1, TRMT61A, MANF, BCAR1, TLE5, ARFGAP1, ZNF618, ARVCF, CLCN7, ANKRD13D, CCDC71,
DCAF15, IRF2BP1, ZSCAN25, TAF1C, RTN4R, ABHD16B, RABL6, FAM171A2, ZNF358, HDAC10, MEF2D, PASK, MED26, FBXL15, MOB2, DNAJC5, PRDM15, PML, NPEPL1, EHMT1, H2BP1, SPN, RTEL1-TNFRSF6B, SLC12A7, ADRA2C,
CRTC1, SH3GL1, TAOK2, ZNF324, NT5DC2, KRABD3, PIDD1, KLHL25, NR2F2, FOXK1, CTXN1, TNK2, PDK2, SKIDA1, AMDHD2, MEX3A, PRKAR1B, RNF26, SLC4A2, COL6A2, ADAMTS10, TAF4, SOX12, CSK, RMND5B,
GDF1, IDUA, ZNF710, ZBTB12, CEP131, TNFRSF25, SETD1B, NDOR1, NELFA, SEMA4C, MTA1, TCF15, LAMA5, ZNF703, NALF2, SLC22A20P, HS6ST1P1, POMGNT2, TUBGCP2, TSSC4, GPR153, CRIPAK, KCNT1, TNRC18, ARMC5,
MCM2, HLX, KEAP1, INF2, LIMD2, ANAPC2, PNKP, NPHP4, CFAP410, TRAPPC5, PVALEF, UCK1, SNX21, SCAP, HEXD, LRRTM1, ABCA2, AL034550.1, MAU2, ZSWIM4, ZBTB46, DDX54, NUS1P1, DVL2, SLC35H1,
TRIM46, POM121C, PACS2, LENG8, RNF166, ARHGAP39, CRB2, TESK1, RBM14-RBM4, SKI, MICALL2, SLC6A8, UNC5B, TAB1, HDAC5, PSKH1, LTBP4, PTPRS, RBM14, SCRIB, GGN, IRAK1, TYSND1, GPSM1, MAX
